Set: protein localization to synapse (GO:0035418)
Species: Drosophila melanogaster
Database: FlyEnrichr library GO Biological Process GeneRIF Predicted zscore
Set type: genes predicted for the term from their co-expression with genes already linked to it

Genes (93):
- 2mit (2mit)
- 5-HT1A (5-hydroxytryptamine (serotonin) receptor 1A)
- 5-HT2B (5-hydroxytryptamine (serotonin) receptor 2B)
- Ace (Acetylcholine esterase)
- AGO1 (Argonaute-1)
- Alk (Anaplastic lymphoma kinase)
- alpha-Spec (alpha Spectrin)
- Appl (beta amyloid protein precursor-like)
- bchs (blue cheese)
- beta-Spec (beta Spectrin)
- brp (bruchpilot)
- bun (bunched)
- CadN (Cadherin-N)
- Cadps (Calcium-dependent secretion activator)
- CaMKII (Calcium/calmodulin-dependent protein kinase II)
- CASK (CASK)
- Cow (Carrier of Wingless)
- cpx (complexin)
- csw (corkscrew)
- Dab (Disabled)
- dlg1 (discs large 1)
- DopEcR (Dopamine/Ecdysteroid receptor)
- Dscam2 (Down syndrome cell adhesion molecule 2)
- EndoA (Endophilin A)
- Fife (fife)
- fred (friend of echinoid)
- futsch (futsch)
- Galphao (G protein alpha subunit o)
- Gfrl (Glial cell line-derived neurotrophic family receptor-like)
- hiw (highwire)
- Hs3st-A (Heparan sulfate 3-O sulfotransferase-A)
- inaE (inactivation no afterpotential E)
- Khc-73 (Kinesin heavy chain 73)
- lap (like-AP180)
- Lar (Leukocyte-antigen-related-like)
- Lrp4 (LDL receptor related protein 4)
- Lrrk (Leucine-rich repeat kinase)
- mGluR (metabotropic Glutamate Receptor)
- Mhcl (Myosin heavy chain-like)
- Mob2 (Mob2)
- na (narrow abdomen)
- Nep3 (Neprilysin 3)
- Nf1 (Neurofibromin 1)
- Nlg2 (Neuroligin 2)
- Nlg3 (Neuroligin 3)
- Nrx-1 (Neurexin 1)
- nSyb (neuronal Synaptobrevin)
- nwk (nervous wreck)
- Oamb (Octopamine receptor in mushroom bodies)
- Octalpha2R (alpha2-adrenergic-like octopamine receptor)
- pan (pangolin)
- Pde6 (Phosphodiesterase 6)
- pHCl-1 (pH-sensitive chloride channel 1)
- Pi4KIIIalpha (Phosphatidylinositol 4-kinase III alpha)
- Pka-C1 (Protein kinase, cAMP-dependent, catalytic subunit 1)
- Plc21C (Phospholipase C at 21C)
- ps (pasilla)
- Pur-alpha (Purine-rich binding protein-alpha)
- Pvf3 (PDGF- and VEGF-related factor 3)
- qvr (quiver)
- Rab3 (Rab3)
- Rbp (RIM-binding protein)
- rdgB (retinal degeneration B)
- rg (rugose)
- rut (rutabaga)
- Schip1 (Schwannomin interacting protein 1)
- sdt (stardust)
- Sema1a (Semaphorin 1a)
- sgg (shaggy)
- Sh (Shaker)
- shakB (shaking B)
- Shal (Shaker cognate l)
- shi (shibire)
- shot (short stop)
- Sik2 (Salt-inducible kinase 2)
- siz (schizo)
- sky (skywalker)
- Snap25 (Synaptosomal-associated protein 25kDa)
- syd (sunday driver)
- Syn (Synapsin)
- Synj (Synaptojanin)
- Syt1 (Synaptotagmin 1)
- Syt4 (Synaptotagmin 4)
- Ten-a (Tenascin accessory)
- ths (thisbe)
- trio (trio)
- tutl (turtle)
- unc-104 (uncoordinated-104)
- unc-13 (unc-13)
- unc79 (uncoordinated 79)
- unc80 (uncoordinated 80)
- wit (wishful thinking)
- wnd (wallenda)
